# response to amino acid starvation

Organism: Macaca mulatta
Source: Gene Ontology annotations
Aspect: biological process
Evidence codes: IEA electronic annotation

Any process that results in a change in state or activity of a cell or an organism (in terms of movement, secretion, enzyme production, gene expression, etc.) as a result of deprivation of amino acids.

Genes annotated directly (3):
- PEX2 (peroxisomal biogenesis factor 2): involved in, IEA
- LARP1 (La ribonucleoprotein 1, translational regulator): involved in, IEA
- EIF2AK4 (eukaryotic translation initiation factor 2 alpha kinase 4): involved in, IEA

Further genes annotated to more specific terms (43):
SAMTOR, SH3GLB1, NPRL3, MAP3K5, GPR155, RNF152, MTOR, PRKD1, WDR59, ATF3, CDKN1A, SESN1, EIF2AK2, ITFG2, KPTN, GCN1, SAR1A, EIF2S1, FLCN, YWHAH, ATF2, TFEB, RRAGB, MAPK3, SAR1B,
RRAGA, SESN2, TRIM32, MAPK1, KICS2, MAPK8, RRAGC, F6Y253, LARS1, WDR24, EIF2AK3, RRAGD, SESN3, ATF4, SZT2, RNF167, NPRL2, MIOS

Identifier: GO:1990928
Parent terms: is a response to starvation
Child terms with annotated genes: cellular response to amino acid starvation (44)
